Organism: Sus scrofa
Source: Gene Ontology annotations
Aspect: molecular function
Evidence codes: IEA electronic annotation

Genes annotated directly (1):
- KAT2A (lysine acetyltransferase 2A): enables, IEA

Further genes annotated to more specific terms (41):
- A0A287BPL9
- ACRBP (acrosin binding protein)
- ATAT1 (alpha tubulin acetyltransferase 1)
- ATF2 (activating transcription factor 2)
- BLOC1S1 (biogenesis of lysosomal organelles complex 1 subunit 1)
- BRD1 (bromodomain containing 1)
- BRPF3 (bromodomain and PHD finger containing 3)
- CLOCK (clock circadian regulator)
- CREBBP (CREB binding protein)
- EP300 (E1A binding protein p300)
- ESCO1 (establishment of sister chromatid cohesion N-acetyltransferase 1)
- ESCO2 (establishment of sister chromatid cohesion N-acetyltransferase 2)
- GTF2B (general transcription factor IIB)
- GTF3C4 (general transcription factor IIIC subunit 4)
- HAT1 (histone acetyltransferase 1)
- HYAL1 (hyaluronidase 1)
- ING3 (inhibitor of growth family member 3)
- JADE1 (jade family PHD finger 1)
- KAT14 (lysine acetyltransferase 14)
- KAT2B (lysine acetyltransferase 2B)
- KAT5 (lysine acetyltransferase 5)
- KAT6A (lysine acetyltransferase 6A)
- KAT6B (lysine acetyltransferase 6B)
- KAT7 (lysine acetyltransferase 7)
- KAT8 (lysine acetyltransferase 8)
- MCM3AP (minichromosome maintenance complex component 3 associated protein)
- MEAF6 (MYST/Esa1 associated factor 6)
- NAA10 (N-alpha-acetyltransferase 10, NatA catalytic subunit)
- NAA11 (N-alpha-acetyltransferase 11, NatA catalytic subunit)
- NAA20 (N-alpha-acetyltransferase 20, NatB catalytic subunit)
- NAA30 (N-alpha-acetyltransferase 30, NatC catalytic subunit)
- NAA40 (N-alpha-acetyltransferase 40, NatD catalytic subunit)
- NAA50 (N-alpha-acetyltransferase 50, NatE catalytic subunit)
- NAA60 (N-alpha-acetyltransferase 60, NatF catalytic subunit)
- NAT8 (N-acetyltransferase 8 (putative))
- NAT9 (N-acetyltransferase 9)
- NCOA1 (nuclear receptor coactivator 1)
- NCOA3 (nuclear receptor coactivator 3)
- TAF10 (TATA-box binding protein associated factor 10)
- TAF9 (TATA-box binding protein associated factor 9)
- USP22 (ubiquitin specific peptidase 22)

GO term: protein N-acyltransferase activity
Catalysis of the reaction: an acyl-CoA + L-lysyl-[protein] = N6-acyl-L-lysyl-[protein] + CoA + H+.
Identifier: GO:0140186
Synonyms: protein acyltransferase activity
Parent terms: is a acyltransferase activity, transferring groups other than amino-acyl groups; is a catalytic activity, acting on a protein
Child terms with annotated genes: protein N-acetyltransferase activity (42)
